Relations of Homo sapiens ZNF428 in MSigDB transcription factor motif sets, through Pathway Commons

ZNF428 has its expression controlled by AHR; CEBPA; CEBPD; NRF1; OR5I1; POU2F1; POU3F2.